# pyroptosis

Organism: Homo sapiens
Source: Harmonizome dataset GO Biological Process Annotations 2023
Set type: biological process
Association: gene-biological process associations from curated gene annotations
Measurement: association by literature curation

A caspase-1-dependent cell death subroutine that is associated with the generation of pyrogenic mediators such as IL-1beta and IL-18. (Gene Ontology, GO_0070269)

Genes (29):
- CASP1 (caspase 1)
- GSDMC (gasdermin C)
- NLRC4 (NLR family CARD domain containing 4)
- TRIM21 (tripartite motif containing 21)
- GSDMA (gasdermin A)
- CASP8 (caspase 8)
- PYCARD (PYD and CARD domain containing)
- NLRP9 (NLR family pyrin domain containing 9)
- CASP6 (caspase 6)
- IFI27 (interferon alpha inducible protein 27)
- CASP3 (caspase 3)
- GZMB (granzyme B)
- ELANE (elastase, neutrophil expressed)
- GZMA (granzyme A)
- CASP4 (caspase 4)
- NAIP (NLR family apoptosis inhibitory protein)
- TREM2 (triggering receptor expressed on myeloid cells 2)
- AIM2 (absent in melanoma 2)
- IGF2BP1 (insulin like growth factor 2 mRNA binding protein 1)
- GSDMB (gasdermin B)
- DHX9 (DExH-box helicase 9)
- GSDMD (gasdermin D)
- MAP3K20 (mitogen-activated protein kinase kinase kinase 20)
- MEFV (MEFV innate immunity regulator, pyrin)
- APIP (APAF1 interacting protein)
- DPP9 (dipeptidyl peptidase 9)
- GSDME (gasdermin E)
- NLRP3 (NLR family pyrin domain containing 3)
- NLRP1 (NLR family pyrin domain containing 1)

Link: http://amigo.geneontology.org/amigo/term/GO_0070269
